# dilated cardiomyopathy

Organism: Homo sapiens
Source: Harmonizome dataset GWASdb SNP-Phenotype Associations
Set type: phenotype
Association: gene-phenotype associations by manual GWAS curation
Measurement: genetic association by data aggregation from genome-wide association and other genetic association studies

An intrinsic cardiomyopathy that results in damage to the myocardium causing the heart to pump blood inefficiently.. A form of CARDIAC MUSCLE disease that is characterized by ventricular dilation, VENTRICULAR DYSFUNCTION, and HEART FAILURE. Risk factors include SMOKING; ALCOHOL DRINKING; HYPERTENSION; INFECTION; PREGNANCY; and mutations in the LMNA gene encoding LAMIN TYPE A, a NUCLEAR LAMINA protein.|decreased function of the heart associated with cardiac enlargement and congestive heart failure (Experimental Factor Ontology, EFO_0000407)

Genes (156):
MYH6 KIAA1755 CCDC141 CD46 SYT10 FADS1 HSPB7 CHRM2 NKX2-5 BAG3 CEP85L FNDC3B ZBTB17 RFX4 CPNE8 HCG22 TFPI RUNX1 RBFOX1 FAM149B1 ADD2 PDE11A DHX16 CPNE5 TMEM135
PADI3 RPS6KA1 SLC35F1 ACTN4 CNTN5 GIGYF1 KCNMA1 LNPK CLCNKA OSBP2 SERPINI1 DCP1A SMAD3 DAB2IP TMEM132D FABP7 CA10 EFNA5 ARRB1 PRKG1 MAPK1 ZNF385D ST8SIA2 DOCK4 ITPR2
MAGI1 CHD6 CMYA5 KIAA1549L PIEZO2 CTNNA2 ELAVL2 TP73 WDR86 LGALS4 CNPY3 LDAH RASGRF1 ARHGEF3 NCEH1 TK1 PTK2 MYH11 MAP2 VWC2L ANKRD33B MBD5 CDH4 ZFPM2 CACNA1C
PARP12 VWA3B GALNT17 EBF1 SLC38A8 CSMD1 RALYL TENM4 P2RX7 HS3ST4 MCPH1 LAMA1 KLHL21 MTPN GABRR1 SEC31B KLHL1 TCF21 ALK TGFB2 LINGO2 TMEM87B ITGA1 NCOA1 MAP3K5
CACNB2 PPP2R2B ITGA9 SERPINB11 HSD17B12 CYFIP2 RAB40C EML6 ACTA2 SGCZ ALG9 TCF7L1 NKAIN2 PIGQ SSUH2 LAMB1 PPM1H FAS TMEM232 RNLS ANTXR1 ZNF516 TNFRSF10D CLMN AGPAT5
CPQ NCALD TRIM67 OPCML DLG2 GRM5 VAV3 ACYP2 TRPM5 FAXC PIP5K1B SULT2A1 IDE ATP1A2 SDHA SPEG ADORA3 SPEN-AS1 CRYAB CENPO TAFA2 SCN10A NACA PRPF3 NCKIPSD
IP6K2 MMS19 MSI1 PPP4C NAE1 SLC25A20

Link: http://jjwanglab.org/gwasdb/gwasdb2/gwasdb2/go_trait/HP:0001644
